Organism: Homo sapiens
Source: miEAA, NPInter mature

microRNAs (2):
hsa-miR-331-3p, hsa-miR-760

microRNA set: COASY
